GO0005758 mitochondrial intermembrane space
Mus musculus, miEAA, miRWalk GO mature

microRNAs (17):
- mmu-miR-15a-5p
- mmu-miR-15b-5p
- mmu-miR-30e-5p
- mmu-miR-195a-5p
- mmu-let-7b-5p
- mmu-miR-322-5p
- mmu-miR-301b-3p
- mmu-miR-340-5p
- mmu-miR-223-3p
- mmu-miR-541-5p
- mmu-miR-122-5p
- mmu-miR-17-5p
- mmu-miR-7b-5p
- mmu-miR-149-5p
- mmu-miR-26a-5p
- mmu-miR-19b-3p
- mmu-miR-16-5p
